histone acetyltransferase binding
Sus scrofa, Gene Ontology annotations

Binding to an histone acetyltransferase.

Identifier: GO:0035035
Synonyms: histone acetylase binding
Parent terms: is a enzyme binding
Aspect: molecular function
Evidence codes: IBA biological aspect of ancestor; IEA electronic annotation; ISS sequence or structural similarity

Genes annotated directly (3):
- KANSL1 (KAT8 regulatory NSL complex subunit 1): enables, IBA
- KANSL1L (KAT8 regulatory NSL complex subunit 1 like): enables, IBA
- MEF2A (myocyte enhancer factor 2A): enables, ISS

Genes annotated directly: enables, IEA (14):
BCAS3, ECD, EGR1, EID1, FOXP3, GLI3, MTF1, MYOCD, SIRT2, TAF7, TRIM68, TRIP4, VENTX, ZBTB7A
